Organism: Gallus gallus
Source: miEAA, miRBase Chromosomes mature

microRNAs (2):
gga-miR-7478-3p, gga-miR-7478-5p

microRNA set: AADN04001515.1
